Disease: keratosis pilaris atrophicans
Species: Xenopus laevis
Database: Alliance of Genome Resources disease annotations
Description: An ichthyosis that is characterized by perifollicular keratosis and inflammation that progresses to atrophy and scarring of the facial skin.
Identifier: DOID:0080751
Synonyms: KPA
Parent terms: is a autosomal recessive disease; is a ichthyosis
Child terms with annotated genes: keratosis follicularis spinulosa decalvans (1)
Evidence codes: IEA electronic annotation

Associated genes (2):
- lrp1.L (LDL receptor related protein 1 L homeolog): implicated via orthology, IEA based on LRP1 (Hsa)
- lrp1.S (LDL receptor related protein 1 S homeolog): implicated via orthology, IEA based on LRP1 (Hsa)

Further genes annotated to more specific terms (1):
mbtps2.L
